Gene set: mitotic cell cycle phase transition (GO:0044772)
Species: Saccharomyces cerevisiae
Database: YeastEnrichr library GO Biological Process 2018
Set type: genes annotated to a Gene Ontology biological process

Genes (53):
- DBF20 (serine/threonine-protein kinase DBF20)
- BCK2 (Bck2p)
- CDC6 (AAA family ATPase CDC6)
- PPH21 (phosphoprotein phosphatase 2A catalytic subunit PPH21)
- MIH1 (putative tyrosine protein phosphatase MIH1)
- CDC5 (polo kinase CDC5)
- CDC28 (cyclin-dependent serine/threonine-protein kinase CDC28)
- CLB1 (B-type cyclin CLB1)
- HRT1 (SCF ubiquitin ligase complex subunit HRT1)
- PPH22 (phosphoprotein phosphatase 2A catalytic subunit PPH22)
- YRB1 (Ran GTPase-binding protein YRB1)
- STH1 (RSC chromatin remodeling complex ATPase subunit STH1)
- CLN3 (cyclin CLN3)
- CDC53 (cullin CDC53)
- RRD1 (peptidylprolyl isomerase RRD1)
- SKP1 (SCF ubiquitin ligase subunit SKP1)
- SAP185 (Sap185p)
- CLB3 (B-type cyclin CLB3)
- TEM1 (Ras family GTPase TEM1)
- CLN2 (cyclin CLN2)
- SIC1 (cyclin-dependent protein serine/threonine kinase inhibiting protein SIC1)
- VHS1 (putative serine/threonine protein kinase VHS1)
- PTK2 (protein kinase PTK2)
- APC2 (anaphase promoting complex subunit 2)
- ULP1 (SUMO protease ULP1)
- APC1 (anaphase promoting complex subunit 1)
- SAP4 (Sap4p)
- SCM3 (Scm3p)
- SAP190 (Sap190p)
- SHS1 (septin SHS1)
- CAK1 (cyclin-dependent protein kinase-activating kinase CAK1)
- CLB5 (B-type cyclin CLB5)
- SIT4 (type 2A-related serine/threonine-protein phosphatase SIT4)
- SFI1 (Sfi1p)
- GRR1 (SCF ubiquitin ligase complex subunit GRR1)
- MET30 (ubiquitin-binding SDF ubiquitin ligase complex subunit MET30)
- CDC10 (septin CDC10)
- CDC34 (SCF E2 ubiquitin-protein ligase catalytic subunit CDC34)
- SWE1 (tyrosine protein kinase SWE1)
- CDC4 (SCF ubiquitin ligase complex subunit CDC4)
- HSL7 (protein arginine N-methyltransferase)
- CLB4 (B-type cyclin CLB4)
- CLN1 (cyclin CLN1)
- MSA1 (Msa1p)
- NUD1 (Nud1p)
- HSL1 (protein kinase HSL1)
- KAP104 (Kap104p)
- PIN4 (Pin4p)
- SAP155 (Sap155p)
- SAT4 (serine/threonine protein kinase SAT4)
- CLB6 (B-type cyclin CLB6)
- ZPR1 (zinc finger-containing protein ZPR1)
- CLB2 (B-type cyclin CLB2)
